# Anus Neoplasms

Organism: Homo sapiens
Source: Harmonizome dataset CTD Gene-Disease Associations
Set type: disease
Association: gene-disease associations by manual literature curation
Measurement: association by literature curation

Genes (26):
IFNB1, INKA2, FAM171A1, UTP3, APEX1, TRIAP1, MGMT, STBD1, TRIB2, PSMC3IP, FANCI, TNFSF10, DBF4, DDB2, COL4A2, TRIM2, RAD51C, TP53I3, BLM, UMPS, H1-0, BTG3, PDXK, MT1E, MAGEA6,
MAGEA12

Link: http://ctdbase.org/detail.go?type=disease&acc=MESH:D001005
